endocardium
Danio rerio, FishEnrichr library Anatomy GeneRIF Predicted zscore

Set type: genes predicted for the term from their co-expression with genes already linked to it

Genes (47):
adgra2 amotl2a angptl2b aqp8a.1 boc cav1 ccdc80 cdh2 cdh5 cdon col12a1a dtnba dusp6 egfl7 ehd1b epas1b fgfr2 foxc1a foxc1b frem1b fzd2 heg1 hmcn2 itgb1a kdm6ba
lama5 lamb1a ltbp3 mdka meis1b mmp15b mmp2 myh10 myh7 myo1cb notch1b notch3 pdgfra ptch2 rock2a tgfb3 trpv4 vgll4b wls wnt5b yap1 zeb1b
